# gitr

Organism: Homo sapiens
Source: Harmonizome dataset GeneRIF Biological Term Annotations
Set type: biological term
Association: gene-biological term associations from literature-supported statements describing functions of genes
Measurement: association by literature curation

Genes (7):
TNFRSF4, ICOS, CTLA4, TNFSF18, IL2RA, TNFRSF18, MMP9
